Organism: Bos taurus
Source: Gene Ontology annotations
Aspect: molecular function
Evidence codes: IEA electronic annotation; ISS sequence or structural similarity

Genes annotated directly (1):
- PRODH2 (proline dehydrogenase 2): enables, ISS; IEA

Further genes annotated to more specific terms (23):
- ALDH1L2 (aldehyde dehydrogenase 1 family member L2)
- DMGDH (dimethylglycine dehydrogenase)
- MTHFD1L (methylenetetrahydrofolate dehydrogenase (NADP+ dependent) 1 like)
- CRYM (crystallin mu)
- AIFM2 (AIF family member 2)
- BLVRB (biliverdin reductase B)
- PYCR3 (pyrroline-5-carboxylate reductase 3)
- PYCR2 (pyrroline-5-carboxylate reductase 2)
- SARDH (sarcosine dehydrogenase)
- MTHFD1 (methylenetetrahydrofolate dehydrogenase, cyclohydrolase and formyltetrahydrofolate synthetase 1)
- ALDH1L1 (aldehyde dehydrogenase 1 family member L1)
- MTHFD2L (methylenetetrahydrofolate dehydrogenase (NADP+ dependent) 2 like)
- PRODH (proline dehydrogenase 1)
- SMOX (spermine oxidase)
- PIPOX (pipecolic acid and sarcosine oxidase)
- ETFDH (electron transfer flavoprotein dehydrogenase)
- QDPR (quinoid dihydropteridine reductase)
- DHFR (dihydrofolate reductase)
- AASS (aminoadipate-semialdehyde synthase)
- MTHFD2 (methylenetetrahydrofolate dehydrogenase (NADP+ dependent) 2, methenyltetrahydrofolate cyclohydrolase)
- MTHFR (methylenetetrahydrofolate reductase)
- PAOX (polyamine oxidase)
- PYCR1 (pyrroline-5-carboxylate reductase 1)

GO term: oxidoreductase activity, acting on the CH-NH group of donors
Catalysis of an oxidation-reduction (redox) reaction in which a CH-NH group acts as a hydrogen or electron donor and reduces a hydrogen or electron acceptor.
Identifier: GO:0016645
Parent terms: is a oxidoreductase activity
Child terms with annotated genes: oxidoreductase activity, acting on the CH-NH group of donors, NAD or NADP as acceptor (15); oxidoreductase activity, acting on the CH-NH group of donors, oxygen as acceptor (3); oxidoreductase activity, acting on the CH-NH group of donors, quinone or similar compound as acceptor (4); oxidoreductase activity, acting on the CH-NH group of donors, flavin as acceptor (2)
